Kinase: CSK (C-terminal Src kinase)
Organism: Homo sapiens
Source: KEA3, mentha library
Content: binding partners from mentha

Interacting proteins (69):
AKT1, AKT2, ARRB1, ARRB2, CAV1, CBL, CD247, CD3E, CEP152, CLIC4, CSK, DAB2, DAG1, DDIT4L, DNASE1L2, EGFR, EIF4E, ELAVL1, ERBB2, ERBB3, FHL2, FRK, FYN, G3BP1, GJA1,
GRB2, HNRNPK, HSCB, ID3, IGF1R, ILKAP, INSR, JUN, KANK4, KHDRBS1, LAIR1, LILRB1, MATK, MCM2, MINDY3, PAG1, PARD3, PDPK1, PECAM1, PTK2, PTPN22, PTPRB, PTPRC, PTPRG, PTPRJ,
PTPRK, PTPRO, PTPRZ1, PXN, RASA1, RGS16, SCARB2, SDC3, SHC1, SNW1, SRC, SRCIN1, TGFB1I1, TNRC6B, TNS2, UBASH3B, VCP, ZAP70, ZNF212
